Organism: Xenopus laevis
Source: Gene Ontology annotations
Aspect: cellular component
Evidence codes: IEA electronic annotation

Genes annotated directly (3):
- gatb.L: part of, IEA
- gatc.L: part of, IEA
- qrsl1.L: part of, IEA

GO term: glutamyl-tRNA(Gln) amidotransferase complex
A protein complex that possesses glutamyl-tRNA(Gln) amidotransferase activity, and therefore creates Gln-tRNA by amidating Glu-tRNA; usually composed of 3 subunits: A, B, and C. Note that the C subunit may not be required in all organisms.
Identifier: GO:0030956
Parent terms: is a intracellular protein-containing complex; is a catalytic complex
